Organism: Rattus norvegicus
Source: miEAA, GO Annotations indirect mature

microRNAs (6):
rno-miR-376b-5p rno-miR-10b-5p rno-miR-134-5p rno-miR-124-3p rno-miR-206-3p rno-let-7d-5p

microRNA set: nerve development (GO:0021675)
